Organism: Mus musculus
Source: Enrichr library MGI Mammalian Phenotype 2017
Set type: genes associated with a phenotype

Genes (64):
- Axin1 (axin 1)
- Axin2 (axin 2)
- Barx2 (BarH-like homeobox 2)
- Blmh (bleomycin hydrolase)
- Bmpr1a (bone morphogenetic protein receptor, type 1A)
- Cbs (cystathionine beta-synthase)
- Cgn (cingulin)
- Chuk (conserved helix-loop-helix ubiquitous kinase)
- Col2a1 (collagen, type II, alpha 1)
- Cpap (centrosome assembly and centriole elongation protein)
- Cyp51 (cytochrome P450, family 51)
- Dll3 (delta like canonical Notch ligand 3)
- Dnase1l2 (deoxyribonuclease 1-like 2)
- Dpf2 (double PHD fingers 2)
- Eda (ectodysplasin-A)
- Edaradd (EDAR associated via death domain)
- Epha2 (Eph receptor A2)
- Fgf3 (fibroblast growth factor 3)
- Fgfr1 (fibroblast growth factor receptor 1)
- Fgfr3 (fibroblast growth factor receptor 3)
- Glg1 (golgi apparatus protein 1)
- Hotair (HOX transcript antisense RNA (non-protein coding))
- Hoxb13 (homeobox B13)
- Irs1 (insulin receptor substrate 1)
- Jag2 (jagged 2)
- Jak1 (Janus kinase 1)
- Kat6a (K(lysine) acetyltransferase 6A)
- Kdf1 (keratinocyte differentiation factor 1)
- Krt10 (keratin 10)
- Krt36 (keratin 36)
- Krt5 (keratin 5)
- Lasp1 (LIM and SH3 protein 1)
- Lmna (lamin A)
- Lrig1 (leucine-rich repeats and immunoglobulin-like domains 1)
- Lrp4 (low density lipoprotein receptor-related protein 4)
- Lum (lumican)
- Mis18bp1 (MIS18 binding protein 1)
- Mysm1 (myb-like, SWIRM and MPN domains 1)
- Ndfip1 (Nedd4 family interacting protein 1)
- Noto (notochord homeobox)
- Nsdhl (NAD(P) dependent steroid dehydrogenase-like)
- Papss2 (3'-phosphoadenosine 5'-phosphosulfate synthase 2)
- Pax1 (paired box 1)
- Pax3 (paired box 3)
- Pcsk5 (proprotein convertase subtilisin/kexin type 5)
- Pex3 (peroxisomal biogenesis factor 3)
- Pramel17 (PRAME like 17)
- Psen1 (presenilin 1)
- Ripk4 (receptor-interacting serine-threonine kinase 4)
- Ror2 (receptor tyrosine kinase-like orphan receptor 2)
- Rpl38 (ribosomal protein L38)
- Scx (scleraxis scleraxis bHLH transcription factor)
- Sfn (stratifin)
- Smurf2 (SMAD specific E3 ubiquitin protein ligase 2)
- Sox9 (SRY (sex determining region Y)-box 9)
- Sp8 (trans-acting transcription factor 8)
- Svep1 (sushi, von Willebrand factor type A, EGF and pentraxin domain containing 1)
- Thbs2 (thrombospondin 2)
- THUMPD3-AS1
- Tmem132a (transmembrane protein 132A)
- Twsg1 (twisted gastrulation BMP signaling modulator 1)
- Vangl2 (VANGL planar cell polarity 2)
- Wnt3a (WNT family member 3A)
- Wnt5a (WNT family member 5A)

Set: MP:0002111 abnormal tail morphology
